Organism: Homo sapiens
Source: Harmonizome dataset Pathway Commons Protein-Protein Interactions
Set type: interacting protein
Association: protein-protein associations from low-throughput or high-throughput protein-protein interaction data
Measurement: association by data aggregation

Genes (1):
PIN1

Gene list: MOCS1
molybdenum cofactor synthesis 1. Molybdenum cofactor biosynthesis is a conserved pathway leading to the biological activation of molybdenum. The protein encoded by this gene is involved in this pathway. This gene was originally thought to produce a bicistronic mRNA with the potential to produce two proteins (MOCS1A and MOCS1B) from adjacent open reading frames. However, only the first open reading frame (MOCS1A) has been found to encode a protein from the putative bicistronic mRNA, whereas additional splice variants, whose full-length natures have yet to be determined, are likely to produce a fusion between the two open reading frames. This gene is defective in patients with molybdenum cofactor deficiency, type A. A related pseudogene has been identified on chromosome 16. [provided by RefSeq, Jan 2010] (NCBI Entrez Gene Database, 4337)
Link: http://www.ncbi.nlm.nih.gov/gene/4337
